Organism: Mus musculus
Source: Mouse Genome Informatics, Mammalian Phenotype annotations of single-gene genotypes

Genes whose perturbation gives this phenotype (4):
- 3425401B19Rik (RIKEN cDNA 3425401B19 gene): 3425401B19Rik<em1Liyu>/3425401B19Rik<em1Liyu> PMID:38950288
- b2b2362Clo: b2b2362Clo/b2b2362Clo
- Slit3 (slit guidance ligand 3): Slit3<b2b2362.1Clo>/Slit3<b2b2362.1Clo>
- b2b386.1Clo: b2b386.1Clo/b2b386.1Clo

Further genes annotated to more specific terms (3):
- Rbpms (RNA binding protein gene with multiple splicing)
- Nprl3 (nitrogen permease regulator-like 3)
- Ctcf (CCCTC-binding factor)

Phenotype: myocardial hypertrabeculation
presence of prominent trabeculations and deep intratrabecular recesses in the wall of the heart; the recesses communicate with the main chamber and in some cases with the coronary circulation
Identifier: MP:0014518
Synonyms: myocardial noncompaction
Parent terms: is a abnormal myocardial trabeculae morphology
Child terms with annotated genes: myocardial ventricular hypertrabeculation (3)
